Organism: Homo sapiens
Source: Harmonizome dataset GeneRIF Biological Term Annotations
Set type: biological term
Association: gene-biological term associations from literature-supported statements describing functions of genes
Measurement: association by literature curation

Genes (1336):
A2M, ABCA1, ABCA12, ABCA3, ABCA4, ABCB1, ABCB4, ABCC1, ABCC8, ABCG2, ABHD5, ABL1, ABO, ACADVL, ACAN, ACE, ACE2, ACKR2, ACO2, ACOX1, ACTA1, ACTA2, ACTB, ACTG1, ACVRL1,
ADA, ADA2, ADAM12, ADAM17, ADAM29, ADAM8, ADAMTS13, ADCY6, ADGRV1, ADIPOQ, ADIPOR1, ADIPOR2, ADM, ADORA2A, ADRA1A, ADRB2, ADRB3, AGER, AGK, AGL, AGPAT2, AGRN, AGT, AGTR1, AGTR2,
AGTRAP, AIFM1, AIPL1, AIRE, AKR1D1, AKT1, AKT2, ALAS2, ALDH1A1, ALDH1A2, ALDH4A1, ALG1, ALG8, ALK, ALOX5, ALPK1, ALX1, AMH, ANGPT1, ANGPT2, ANGPTL3, ANK3, ANKH, ANO2, ANOS1,
ANPEP, ANXA1, ANXA2, ANXA5, AP3B1, APBB2, APC, APLN, APOA1, APOA5, APOB, APOC1, APOC2, APOC3, APOE, APOH, APP, APPL1, APPL2, APTX, AQP4, AQP5, AQP7, AR, ARFGEF2,
ARG1, ARG2, ARHGDIA, ARMC5, ARSA, ARX, ASL, ASPA, ASPN, ATF4, ATG16L1, ATIC, ATL1, ATM, ATN1, ATP1A3, ATP2A1, ATP2A2, ATP2B4, ATP5IF1, ATP5PF, ATP7A, ATP7B, ATR, ATRX,
ATXN1, ATXN2, ATXN3, ATXN8OS, AVP, AVPR1A, AVPR2, AXL, AZF1, B3GALT6, B3GAT1, B4GALT1, BAG3, BAK1, BAX, BBS1, BBS2, BBS4, BCKDHA, BCKDHB, BCL11A, BCL2, BCL2L1, BCL2L11, BCS1L,
BDKRB1, BDNF, BEST1, BGLAP, BID, BIRC5, BMP2, BMP6, BMPR1A, BMPR2, BOLA3, BRCA1, BRCA2, BSCL2, BSND, BSX, BTK, C12orf57, C1QBP, C3, C3AR1, C4A, C4B, C5AR1, CACNA1A,
CACNA1F, CACNB4, CALCA, CALR, CAMP, CANX, CAPN1, CAPN2, CAPN3, CARS2, CASP1, CASP3, CASP8, CASQ2, CASR, CAT, CAV1, CAV3, CC2D1A, CCL16, CCL2, CCL21, CCL3, CCL3L1, CCL3L3,
CCL4L1, CCL4L2, CCL5, CCN2, CCNB1, CCNB2, CCND1, CCNH, CCR5, CCR7, CD14, CD209, CD244, CD274, CD28, CD34, CD36, CD3D, CD40, CD40LG, CD44, CD55, CDA, CDH1, CDH15,
CDH5, CDHR3, CDKL5, CDKN1A, CDKN1B, CDKN2A, CFL1, CFL2, CFTR, CHGA, CHI3L1, CHIA, CHIT1, CHM, CHRNA3, CHRNA4, CHRNA7, CIITA, CLCA1, CLCN7, CLCNKA, CLCNKB, CLDN19, CLDN2, CLEC11A,
CLEC4M, CLEC7A, CLN8, CLU, CNR2, CNTF, CNTNAP1, CNTNAP2, CNTNAP5, COL1A1, COL2A1, COL4A1, COL4A5, COL6A1, COL6A3, COL7A1, COLQ, COMMD1, COMP, COMT, COQ2, CORO1A, COX6B1, CP, CPB2,
CPLX1, CPLX2, CPS1, CPT2, CR1, CRB1, CRB2, CRP, CRTAP, CS, CSF3, CSF3R, CSPP1, CST3, CTCF, CTH, CTLA4, CTNNB1, CTNS, CTTN, CX3CL1, CXCL10, CXCL11, CXCL12, CXCL13,
CXCL2, CXCL8, CXCR3, CYB5R4, CYBA, CYBB, CYCS, CYP11A1, CYP11B1, CYP17A1, CYP19A1, CYP1A1, CYP1A2, CYP1B1, CYP21A2, CYP2C19, CYP2C9, CYP2D6, CYP2E1, CYP2F1, CYP3A4, CYP3A5, CYP4V2, CYP7A1, CYSLTR1,
DAOA, DARS2, DAZ1, DAZ2, DAZ3, DAZ4, DBT, DCX, DDX11, DDX25, DDX3Y, DEFA1A3, DEFB1, DEFB104A, DEFB4A, DES, DFFA, DGUOK, DHFR, DKK1, DLG1, DLG3, DLX3, DMD, DMPK,
DNASE1, DNM2, DOCK4, DOCK8, DOK7, DPP4, DPYD, DPYSL2, DRC1, DRD4, DSP, DTNA, DTNBP1, DUSP12, DUSP9, DYRK1A, EBAG9, EDAR, EDN1, EDNRA, EFEMP2, EGF, EGFR, EGLN2, EGR2,
EIF2AK2, EIF2B1, EIF2B2, EIF2B5, EIF3J, EIF5A, ELANE, ELK1, ELN, ENG, ENO2, ENPP1, ENPP2, EPHX1, EPO, EPOR, ERBB2, ERCC1, ERCC2, ERCC5, ESM1, ESR1, ESR2, EVC, EXT1,
EYA4, EYS, F10, F11, F12, F13A1, F2, F2RL1, F3, F5, F7, F8, F9, FA2H, FAAH, FABP1, FAR1, FAS, FASLG, FASN, FBLN5, FBN1, FBXO11, FBXO32, FBXO7,
FCGR1A, FCGR2A, FCGR2B, FCGR3A, FCGR3B, FCN1, FCN2, FECH, FGB, FGF2, FGF23, FGFR1, FGFR2, FGFR3, FGL2, FH, FKRP, FKTN, FLCN, FLG, FLRT2, FLT1, FLT3LG, FMO3, FMR1,
FN1, FOLR2, FOXC1, FOXC2, FOXG1, FOXN1, FOXO3, FOXP2, FOXP3, FPR2, FSHB, FSHR, FSTL3, FTH1, FTL, FTO, FTSJ1, FUS, FXN, FZD4, FZD6, G6PC3, G6PD, GAA, GABRA1,
GABRA6, GABRB2, GABRG2, GAD2, GALNS, GATA1, GATA3, GATAD2B, GBA1, GCDH, GCG, GCH1, GCK, GCM1, GCM2, GDAP1, GDF6, GDF9, GDNF, GFAP, GFM2, GFRA2, GH1, GHR, GHRHR,
GHRL, GJB1, GJB2, GJB6, GJC2, GLRA1, GNAS, GNB1, GNB3, GNE, GNPTAB, GNRH1, GOT1, GPI, GPIHBP1, GPR143, GPT, GRIN2B, GRM3, GRM7, GRN, GSS, GSTA1, GSTA4, GSTM1,
GSTP1, GSTT1, GTF2I, GUCA1A, GUCY2D, GYPC, GZMA, GZMB, H19, H2AX, HADHA, HAMP, HAVCR1, HAX1, HBA1, HBA2, HBB, HBE1, HBM, HCCS, HCRT, HDAC2, HDAC6, HFE, HGF,
HIF1A, HIF1AN, HIPK2, HJV, HLA-A, HLA-B, HLA-C, HLA-DQA1, HLA-DQB1, HLA-DRB1, HLA-E, HLA-G, HMBS, HMGA2, HMGB1, HMGCL, HMMR, HMOX1, HNF1A, HNF1B, HNF4A, HOXA10, HOXD13, HP, HRAS,
HRK, HSD11B2, HSD17B4, HSPA1A, HSPA1B, HSPA1L, HSPB1, HTR1A, HTR1B, HTR2A, HTR2C, HTR3A, HTRA1, HTT, HYCC1, IBA57, ICAM1, IDS, IDUA, IFITM3, IFNG, IFNL3, IGF1, IGF1R, IGF2,
IGFALS, IGFBP1, IGFBP2, IGFBP3, IGFBP4, IGFBP6, IGFBP7, IGHE, IGHG2, IKBKG, IL10, IL11, IL12A, IL12B, IL12RB1, IL13, IL15, IL16, IL17A, IL18, IL1A, IL1B, IL1R1, IL1RN, IL2,
IL21, IL22RA2, IL23A, IL2RA, IL2RG, IL31, IL32, IL33, IL33R, IL36RN, IL4, IL4R, IL5, IL6, IL6R, IL6ST, IL7R, IL9, IMPDH1, IMPG2, INHA, INPPL1, INS, INSIG2, INSR,
IQCB1, IQSEC2, IREB2, IRF3, IRS2, ISCU, ITGA2, ITGA2B, ITGA3, ITGA5, ITGA9, ITGAM, ITGAV, ITGB1, ITGB2, JAK2, JAK3, KANK1, KCMF1, KCND2, KCNH2, KCNJ1, KCNJ11, KCNJ2, KCNMA1,
KCNMB1, KCNQ1, KCNQ2, KCNT1, KDR, KIDINS220, KIR2DL5A, KIR2DL5B, KIR2DS2, KIR2DS5, KIR3DS1, KIRREL3, KLC1, KLHL40, KLHL41, KLRK1, KMT2D, KRAS, KRT1, KRT13, KRT14, KRT16, KRT17, KRT19, KSR2,
L1CAM, LAMA2, LAMA5, LAMP2, LATS2, LBP, LCAT, LCN2, LDHB, LDLR, LDLRAP1, LEP, LEPQTL1, LEPR, LFNG, LGALS1, LGALS13, LGALS3, LGALS9, LHCGR, LHX4, LIF, LIG4, LIN28B, LIPC,
LIPE, LMF1, LMNA, LPA, LPIN1, LPL, LRAT, LRFN5, LRIG1, LRPAP1, LST1, LTA, LTA4H, LTBP1, LY96, LYRM7, LYST, MAOA, MAP1LC3A, MAP2K1, MAP3K1, MAPK14, MAPT, MASP2, MAT1A,
MATN3, MBD5, MBL2, MBP, MC1R, MC3R, MC4R, MCHR1, MDM2, MECP2, MEF2C, MEFV, MEN1, MERTK, MET, MFN2, MICA, MICB, MIF, MIR122, MIR125A, MIR137, MIR141, MIR144, MIR146A,
MIR18A, MIR196A2, MIR21, MIR210, MIR221, MIR223, MIR29A, MIR499A, MIR520E, MKI67, MKKS, MLH1, MLH3, MME, MMP1, MMP12, MMP13, MMP2, MMP3, MMP7, MMP8, MMP9, MPL, MPO, MPZ,
MRAP2, MRE11, MRI1, MRTFB, MSH5, MSTN, MT-CO2, MT-CO3, MT-CYB, MT-ND1, MT-ND5, MT-ND6, MT-TF, MT-TL1, MT-TV, MTHFD1, MTHFR, MTM1, MTTP, MUC1, MUC16, MUC5AC, MUC5B, MUSK, MUTYH,
MX1, MYBPC3, MYH3, MYH7, MYH9, MYLK, MYO6, MYO7A, MYOC, NAGS, NAIP, NAMPT, NAT2, NBN, NCOA3, NCR3, NDE1, NDP, NDUFS4, NDUFS7, NEB, NEGR1, NEK8, NEU2, NEUROG2,
NEUROG3, NF1, NF2, NFASC, NFAT5, NFE2L2, NFKB1, NFKB2, NFKBIA, NGB, NGF, NIPA1, NLRP12, NMNAT1, NNAT, NOD1, NOD2, NOS1, NOS1AP, NOS2, NOS3, NOTCH1, NOX1, NPC1, NPHP3,
NPPA, NPPB, NPPC, NPSR1, NPY2R, NR1I2, NR1I3, NR2C2, NR3C1, NR3C2, NR5A1, NRAS, NRGN, NRL, NRXN1, NSD1, NTRK2, NTS, OAS1, OCA2, OCRL, OFD1, OLIG2, OPA1, OPRM1,
OPTN, ORAI1, ORC4, OSM, OSTM1, OTC, OTX2, OXT, P2RX7, P2RY12, P3H1, PAEP, PAFAH1B1, PAH, PAPPA, PAPPA2, PARK7, PARP1, PASK, PAX6, PAX9, PCNT, PCSK1, PCSK9, PDCD1,
PDE6B, PDGFB, PDHA1, PDSS1, PECAM1, PENK, PEPD, PER2, PEX1, PEX5, PEX6, PGF, PGM3, PHB1, PHB2, PHEX, PHGDH, PHKG2, PHOX2B, PI4KB, PIGF, PIGM, PIK3R1, PINK1, PITX2,
PITX3, PKD1, PKD1L2, PKHD1, PLA2G2A, PLA2G7, PLA2R1, PLAC4, PLAT, PLAU, PLAUR, PLCE1, PLIN1, PLOD2, PLP1, PNPLA2, PNPLA3, POLG, POLR3A, POMC, POMGNT1, POMT1, POMT2, PON1, PON2,
POT1, POU1F1, PPARG, PPARGC1A, PPARGC1B, PPIA, PPIB, PPP1R1B, PPP1R3A, PPRC1, PRDX5, PRF1, PRKAG2, PRKCD, PRKCH, PRKCZ, PRKDC, PRL, PRM1, PROC, PROCR, PRODH, PROK2, PROKR2, PROM1,
PROZ, PRPF40A, PRPF8, PRPH2, PRRC2A, PRRG4, PRRT2, PRSS1, PRSS8, PRTN3, PRX, PSAP, PSEN1, PSEN2, PTEN, PTGDS, PTGER3, PTGES3, PTGIR, PTGS2, PTHLH, PTPN1, PTPN11, PTPN22, PTPRF,
PTS, PTX3, PYY, QARS, RAB11A, RAB27A, RAB3GAP2, RAC2, RAD51, RAG1, RASGRP2, RBBP8, RBFOX1, RBP4, RD3, RDH12, REC8, RELA, RELB, RELN, REN, RET, RETN, RETREG1, REV3L,
RFC1, RFT1, RGS4, RHCG, RHO, RHOA, RIGI, RMRP, RNASEL, RNF213, RNLS, RNR2, ROR2, RP1, RPE65, RPGR, RPGRIP1, RPGRIP1L, RRM2B, RS1, RTN4, RUNX2, RYR1, S100A1, S100A12,
S100A4, S100A6, S100A8, S100A9, S100B, SAA1, SACK1H, SAR1B, SCG5, SCGB1A1, SCLT1, SCN11A, SCN1A, SCN2A, SCN4A, SCN5A, SCN8A, SCN9A, SCNN1B, SCRIB, SDC2, SDCCAG8, SDHD, SEC23B, SELE,
SELP, SERBP1, SERPINA1, SERPINB7, SERPIND1, SERPINE1, SERPINE2, SERPINF1, SERPINF2, SERPING1, SFRP4, SFTPA1, SFTPA2, SFTPB, SFTPD, SGCE, SGCG, SH2D1A, SHBG, SHH, SIM1, SIRT1, SIX3, SKI, SKIC2,
SKIL, SLC11A1, SLC11A2, SLC16A2, SLC17A5, SLC18A3, SLC19A1, SLC19A3, SLC22A17, SLC22A2, SLC22A8, SLC25A22, SLC25A38, SLC26A4, SLC29A3, SLC2A1, SLC2A4, SLC2A9, SLC35D1, SLC38A5, SLC4A1, SLC6A2, SLC6A3, SLC6A4, SLCO1B1,
SLITRK6, SMARCAL1, SMARCB1, SMN1, SMN2, SMPD1, SNCA, SNRNP35, SNTB2, SOD1, SOD2, SOD3, SOST, SOX10, SOX2, SPAST, SPG11, SPG7, SPINK5, SPP1, SPRED1, SPRED2, SPTA1, SPTAN1, SPTLC1,
SQSTM1, SRD5A1, SRD5A2, SREBF1, SREBF2, SRGAP3, ST2, STAT1, STAT4, STAT5A, STAT6, STC1, STIM1, STXBP2, SUCLA2, SUCLG1, SUPT6H, SYNJ1, SZT2, TAC1, TAFAZZIN, TAGAP, TARDBP, TBC1D32, TBX21,
TBX3, TCF12, TCF4, TCIRG1, TERT, TF, TFAP2A, TFF1, TG, TGFB1, TGFBR1, TH, THAP1, THBD, THRA, THRB, TIA1, TIAL1, TIMP1, TIMP2, TINF2, TIRAP, TJP2, TK2, TLR1,
TLR2, TLR3, TLR4, TLR5, TLR7, TLR9, TMED10, TMPRSS11D, TMPRSS2, TMPRSS3, TNC, TNF, TNFRSF10B, TNFRSF11B, TNFRSF1A, TNFRSF1B, TNFRSF6B, TNFSF10, TNFSF11, TNFSF12, TNFSF13, TNK2, TNNI3, TOR1A, TP53,
TP63, TPH1, TPH2, TPI1, TPM2, TPMT, TPO, TPP2, TPSAB1, TRAF1, TRB, TREM1, TRIM63, TRPM6, TRPV1, TRPV4, TSC1, TSC2, TSEN54, TSHB, TSHR, TSLP, TSPAN12, TTC19, TTN,
TTPA, TTR, TUBA1A, TUBB4A, TUFM, TULP1, TWIST1, TWNK, TXN, TYR, UBE2B, UBE2I, UBE3A, UBQLN1, UCHL1, UCP1, UCP2, UGT1A1, UGT1A9, ULK1, UMOD, UNC13D, UNC93B1, UQCRQ, USF1,
USP26, UTS2, VCAM1, VCAN, VCP, VDR, VEGFA, VIP, VKORC1, VSIG4, VSX2, VWF, WASHC5, WDR36, WDR62, WFS1, WNT1, WNT10A, WNT2, WNT5A, WNT7A, WRN, WT1, XBP1, XRCC1,
XRCC2, YKT6, YWHAE, YWHAG, ZAP70, ZEB1, ZEB2, ZFAND2B, ZMPSTE24, ZNF202, ZNF335

Set: severe
